# S-adenosyl-L-methionine binding

Organism: Sus scrofa
Source: Gene Ontology annotations
Aspect: molecular function
Evidence codes: IBA biological aspect of ancestor; IEA electronic annotation

Binding to S-adenosyl-L-methionine.

Genes annotated directly (1):
- GNMT (glycine N-methyltransferase): enables, IBA

Genes annotated directly: enables, IEA (15):
ZCCHC4, SUV39H2, PCIF1, KMT5C, CBS, TFB1M, MOCS1, METTL3, TPMT, FTSJ1, METTL17, SETD6, TSR3, SAMTOR, HEMK2

Identifier: GO:1904047
Parent terms: is a cation binding; is a sulfur compound binding
